cellular response to heat
Danio rerio, ZFIN single-gene phenotypes, by affected structure or process

Any process that results in a change in state or activity of a cell (in terms of movement, secretion, enzyme production, gene expression, etc.) as a result of a heat stimulus, a temperature stimulus above the optimal temperature for that organism.

Identifier: GO:0034605
Synonyms: cellular response to heat stress
Parent terms: is a response to heat; is a cellular response to stress
Aspect: biological process

Genes whose perturbation gives this phenotype (1):
- ocrl (OCRL inositol polyphosphate-5-phosphatase): (increased duration) ocrl<umc5Tg/umc5Tg> ZDB-PUB-120111-6
